MRPS24
Homo sapiens, Harmonizome dataset Pathway Commons Protein-Protein Interactions

mitochondrial ribosomal protein S24. Mammalian mitochondrial ribosomal proteins are encoded by nuclear genes and help in protein synthesis within the mitochondrion. Mitochondrial ribosomes (mitoribosomes) consist of a small 28S subunit and a large 39S subunit. They have an estimated 75% protein to rRNA composition compared to prokaryotic ribosomes, where this ratio is reversed. Another difference between mammalian mitoribosomes and prokaryotic ribosomes is that the latter contain a 5S rRNA. Among different species, the proteins comprising the mitoribosome differ greatly in sequence, and sometimes in biochemical properties, which prevents easy recognition by sequence homology. This gene encodes a 28S subunit protein. A pseudogene corresponding to this gene is found on chromosome 11. Read-through transcription exists between this gene and the upstream upregulator of cell proliferation (URGCP) gene. [provided by RefSeq, Mar 2011] (NCBI Entrez Gene Database, 64951)

Link: http://www.ncbi.nlm.nih.gov/gene/64951
Set type: interacting protein
Association: protein-protein associations from low-throughput or high-throughput protein-protein interaction data
Measurement: association by data aggregation

Genes (228):
AARS2, AASS, ABCB7, ACAD9, ACADVL, ACOT9, AFG3L2, AGK, AIFM1, ALDH18A1, ALDH1B1, ALDH1L2, ALDH2, AP2M1, APP, ATAD3A, ATAD3B, ATP5F1A, ATP5F1B, ATP5F1C, ATP5MG, ATP5PB, ATP5PD, C1QBP, CHCHD1,
CLPX, COQ8A, COX4I1, CPT2, DAP3, DBT, DDX28, DDX56, DHX30, DLD, DNAJA3, ECH1, ECI1, ERAL1, ERLIN2, ETFA, FARS2, FASTKD1, FASTKD2, FLAD1, GADD45GIP1, GLDC, GLUD1, GRPEL1, GRSF1,
GTPBP10, HADHA, HARS2, HAUS2, HDHD5, HK1, HNRNPDL, HSD17B10, HSPA1B, HSPA9, HSPD1, IGF2BP2, IMMT, ISCA1, KARS1, LETM1, LNX1, LONP1, LRPPRC, MALSU1, MCAT, MCCC2, MCU, ME2, METTL17,
MMAB, MMUT, MOV10, MRM1, MRM3, MRPL1, MRPL10, MRPL11, MRPL12, MRPL13, MRPL14, MRPL15, MRPL16, MRPL17, MRPL18, MRPL19, MRPL2, MRPL20, MRPL21, MRPL22, MRPL24, MRPL27, MRPL28, MRPL3, MRPL32,
MRPL37, MRPL39, MRPL4, MRPL40, MRPL41, MRPL43, MRPL44, MRPL46, MRPL47, MRPL48, MRPL49, MRPL50, MRPL51, MRPL54, MRPL55, MRPL58, MRPL9, MRPS10, MRPS11, MRPS14, MRPS15, MRPS16, MRPS17, MRPS18A, MRPS18B,
MRPS2, MRPS21, MRPS22, MRPS23, MRPS25, MRPS26, MRPS27, MRPS28, MRPS30, MRPS31, MRPS34, MRPS35, MRPS5, MRPS6, MRPS7, MRPS9, MRRF, MTG1, MTIF2, MTPAP, MTRES1, NDUFA13, NDUFA9, NDUFAF3, NDUFS1,
NDUFS2, NDUFS3, NDUFS8, NDUFV1, NEDD8, NGRN, NIPSNAP1, NME4, NOA1, NSUN4, OAT, OXA1L, PARS2, PCCB, PDK3, PGAM5, PHB1, PHB2, PMPCA, PMPCB, PNPT1, POLDIP2, POLRMT, PRDX4, PRDX5,
PRORP, PTCD1, PTCD3, PUS1, PUSL1, PYCR2, RARS2, RBFA, RCC1L, RPUSD3, RPUSD4, SARS2, SDHA, SFXN1, SHMT2, SLC25A1, SLC25A10, SLC25A11, SLC25A12, SLC25A13, SLC25A18, SLC25A3, SLC25A4, SLC25A5, SLC25A6,
SLIRP, SSBP1, STOML2, SUCLA2, SUCLG1, SUCLG2, SUPV3L1, TARS2, TEFM, TFAM, TFB1M, THNSL1, TIMM21, TMLHE, TOP1, TRMT10C, TRUB2, TUBGCP4, TUFM, TWNK, UQCRC1, UQCRC2, UQCRFS1, VARS2, VDAC1,
VDAC3, YARS2, YME1L1
